PMC7664031 F7
Homo sapiens, Enrichr library PFOCR Pathways 2023

Study: PMC7664031
Set type: genes read from a pathway figure of a published paper
Resource: https://pfocr.wikipathways.org/

Genes (10):
TNFSF10, CYP21A1, EPHX1, MX1, TNF, ABCC3, RRAD, FHAD1, PAPLN, CYP21A2
